# protein adenylylation

Organism: Danio rerio
Source: Gene Ontology annotations
Aspect: biological process
Evidence codes: IBA biological aspect of ancestor; ISS sequence or structural similarity

The addition of an adenylyl group (adenosine 5'-monophosphate; AMP) to a protein amino acid.

Genes annotated directly (1):
- ficd (FIC domain protein adenylyltransferase): involved in, ISS; IBA

Identifier: GO:0018117
Synonyms: protein adenylation; protein amino acid adenylylation; protein AMPylation
Parent terms: is a protein nucleotidylation
